# abnormal cochlear hair bundle transient lateral links morphology

Organism: Mus musculus
Source: Mouse Genome Informatics, Mammalian Phenotype annotations of single-gene genotypes

any structural anomaly in the fine lateral links that interconnect stereocilia at prenatal stages; transient lateral links diminish at early postnatal stages when ankle links appear at the base of stereocilia, and are essentially unaffected by treatment with subtilisin and EGTA

Genes whose perturbation gives this phenotype (1):
- Whrn (whirlin): Whrn<tm1b(EUCOMM)Wtsi>/Whrn<tm1b(EUCOMM)Wtsi> PMID:27117407

Identifier: MP:0004580
Parent terms: is a abnormal cochlear hair cell inter-stereocilial links morphology
